# D-arabinono-1,4-lactone oxidase activity

Organism: Candida albicans SC5314
Source: Gene Ontology annotations
Aspect: molecular function
Evidence codes: IBA biological aspect of ancestor; IDA direct assay

Catalysis of the reaction: D-arabinono-1,4-lactone + O2 = dehydro-D-arabinono-1,4-lactone + H2O2 + H+.

Genes annotated directly (1):
- ALO1 (D-arabinono-1,4-lactone oxidase): enables, IDA PMID:7957197; IBA

Identifier: GO:0003885
Parent terms: is a oxidoreductase activity, acting on the CH-OH group of donors, oxygen as acceptor
